Organism: Homo sapiens
Source: Harmonizome dataset GO Biological Process Annotations 2015
Set type: biological process

Genes (34):
- ARHGAP21 (Rho GTPase activating protein 21)
- BICD1 (BICD cargo adaptor 1)
- BICD2 (BICD cargo adaptor 2)
- CDC42 (cell division cycle 42)
- CLN3 (CLN3 lysosomal/endosomal transmembrane protein, battenin)
- COPG1 (coat protein complex I subunit gamma 1)
- DYNC1I1 (dynein cytoplasmic 1 intermediate chain 1)
- FYCO1 (FYVE and coiled-coil domain autophagy adaptor 1)
- HAP1 (huntingtin associated protein 1)
- HTT (huntingtin)
- KIF13A (kinesin family member 13A)
- KIF1B (kinesin family member 1B)
- KIF3A (kinesin family member 3A)
- KIF3B (kinesin family member 3B)
- KIF3C (kinesin family member 3C)
- KIF5B (kinesin family member 5B)
- KIFAP3 (kinesin associated protein 3)
- LRPPRC (leucine rich pentatricopeptide repeat containing)
- MAP1B (microtubule associated protein 1B)
- MAP1S (microtubule associated protein 1S)
- MAP2K1 (mitogen-activated protein kinase kinase 1)
- MAPT (microtubule associated protein tau)
- NDE1 (nudE neurodevelopment protein 1)
- NDEL1 (nudE neurodevelopment protein 1 like 1)
- PAFAH1B1 (platelet activating factor acetylhydrolase 1b regulatory subunit 1)
- PEX14 (peroxisomal biogenesis factor 14)
- PRKCZ (protein kinase C zeta)
- RAB1A (RAB1A, member RAS oncogene family)
- RAB6A (RAB6A, member RAS oncogene family)
- RASGRP1 (RAS guanyl releasing protein 1)
- RHOT1 (ras homolog family member T1)
- RHOT2 (ras homolog family member T2)
- UBB (ubiquitin B)
- UXT (ubiquitously expressed prefoldin like chaperone)

Gene set: organelle transport along microtubule
The directed movement of an organelle along a microtubule, mediated by motor proteins. This process begins with the attachment of an organelle to a microtubule, and ends when the organelle reaches its final destination. (Gene Ontology, GO_0072384)
Link: http://amigo.geneontology.org/amigo/term/GO:0072384
